# lactate transmembrane transporter activity

Organism: Sus scrofa
Source: Gene Ontology annotations
Aspect: molecular function
Evidence codes: IBA biological aspect of ancestor; IEA electronic annotation

Enables the transfer of lactate from one side of a membrane to the other. Lactate is 2-hydroxypropanoate, CH3-CHOH-COOH; L(+)-lactate is formed by anaerobic glycolysis in animal tissues, and DL-lactate is found in sour milk, molasses and certain fruit juices.

Genes annotated directly (4):
- SLC16A7 (solute carrier family 16 member 7): enables, IBA; IEA
- SLC5A8 (solute carrier family 5 member 8): enables, IEA
- SLC5A12 (solute carrier family 5 member 12): enables, IBA; IEA
- SLC16A3 (solute carrier family 16 member 3): enables, IEA

Further genes annotated to more specific terms (1):
- LOC100156854 (monocarboxylate transporter 1)

Identifier: GO:0015129
Parent terms: is a monocarboxylic acid transmembrane transporter activity
Child terms with annotated genes: lactate:proton symporter activity (2)
